Forebrain Hypoplasia MP:0000784
Mus musculus, Enrichr library MGI Mammalian Phenotype Level 4 2024

Set type: genes associated with a phenotype
Resource: http://www.informatics.jax.org/

Genes (23):
- Arid1a (AT-rich interaction domain 1A)
- Arnt (aryl hydrocarbon receptor nuclear translocator)
- Axin1 (axin 1)
- Ccnf (cyclin F)
- Ctnnb1 (catenin beta 1)
- Erf (Ets2 repressor factor)
- Cycs (cytochrome c, somatic)
- Hsd17b7 (hydroxysteroid (17-beta) dehydrogenase 7)
- Hspa5 (heat shock protein family A (Hsp70) member 5)
- Lhx2 (LIM homeobox protein 2)
- Lias (lipoic acid synthetase)
- Lrp6 (low density lipoprotein receptor-related protein 6)
- Mboat7 (membrane bound O-acyltransferase domain containing 7)
- Mtor (mechanistic target of rapamycin kinase)
- Nr2e1 (nuclear receptor subfamily 2, group E, member 1)
- Otx2 (orthodenticle homeobox 2)
- Pgap1 (post-GPI attachment to proteins 1)
- Phgdh (3-phosphoglycerate dehydrogenase)
- Pign (phosphatidylinositol glycan anchor biosynthesis, class N)
- Ppil1 (peptidylprolyl isomerase (cyclophilin)-like 1)
- Setd2 (SET domain containing 2)
- Ttc21b (tetratricopeptide repeat domain 21B)
- Tulp3 (TUB like protein 3)
